Organism: Homo sapiens
Source: miEAA, miRBase Seed family mature

microRNAs (1):
hsa-miR-625-3p

microRNA set: ACUAUAG
